positive regulation of antibacterial peptide production
Homo sapiens, Gene Ontology annotations

Any process that activates or increases the frequency, rate, or extent of antibacterial peptide production.

Identifier: GO:0002803
Synonyms: up regulation of antibacterial peptide production; up-regulation of antibacterial peptide production; upregulation of antibacterial peptide production
Parent terms: is a positive regulation of antimicrobial peptide production; is a regulation of antibacterial peptide production; is a positive regulation of defense response to bacterium
Regulates: positively regulates antibacterial peptide production
Aspect: biological process
Evidence codes: IDA direct assay; IMP mutant phenotype

Genes annotated directly (2):
- KLK3 (kallikrein related peptidase 3): involved in, IDA (has input SEMG1; has input SEMG2) PMID:18714013
- PGC (progastricsin): involved in, IMP (has input CAMP; occurs in seminal fluid) PMID:12759353
